CAPG
Homo sapiens, miEAA, miRTarBase mature

microRNAs (3):
- hsa-let-7b-5p
- hsa-miR-1-3p
- hsa-miR-34a-5p
